Gene set: HIV-1
Species: Homo sapiens
Database: Enrichr library PhenGenI Association 2021
Set type: genes mapped to variants associated with a trait
Resource: https://www.ncbi.nlm.nih.gov/gap/phegeni

Genes (300):
ACKR1, ACTBL2, ACTR3B, ADAM18, ADAMTSL1, ADCK1, AHCYP5, AHRR, AKR1B1P6, ALX4, ANGPT4, ANXA1, AOAH, ARG1, ARL6IP1P3, ARMH4, ARRDC4, ATP2A2, ATP5MC1P5, ATRN, BCL11B, BICRA, BLK, BOD1L2, BSCL2,
BTNL2, C10orf71, CACNA1E, CALD1, CAMK1D, CAPZA1P1, CASC17, CCDC85A, CCNC, CCRL2, CDCA2, CETP, CIBAR1, CICP18, CNN2P6, CNOT6, COX6A1P3, CRYGS, CXCL12, CYCSP40, CYP7B1, CYRIA, DAB1, DAOA, DDR1,
DEPTOR, DGKG, DISC1FP1, DMAC1, DPP6, DRGX, DUSP22, DYRK1A, EBF2, ERCC4, EVI5L, FA2H, FAM167A, FAM169BP, FAM174B, FBXO31, FRA10AC1, FRMPD1, FXNP1, GAP43, GFPT2, GFRAL, GJA1P1, GLIS3, GLRX3,
GPC5, GPC6, GPR156, GPR79P, GPSM2, GRIN2A, GRM5, GRM8, HCG22, HCP5, HCRTR2, HDAC9, HERPUD1, HIF3A, HIPK3, HLA-B, HLA-X, HMGB1P22, HMGB3P20, HMGXB3, HNRNPA1P47, HNRNPA1P57, HNRNPA1P58, HNRNPUL2-BSCL2, HPSE2,
HS6ST2-AS1, HTR7, IFI16, IFT81, IGSF10, IL1B, IL2RA, IL32, IL37, IQCJ, IRX1P1, KCNQ5, KDM4C, KIAA1549L, KIF4B, KRT18P50, LARP1BP1, LARP7P4, LGALS1, LGI1, LINC00299, LINC00343, LINC00426, LINC00841, LINC00944,
LINC01119, LINC01152, LINC01163, LINC01164, LINC01247, LINC02694, LINC02915, LITAF, LOC100130458, LOC101927668, LOC101928766, LOC101929011, LOC102724947, LOC642484, LOC728989, LRIG1, LRRC58, LTF, MAF, MANEA, MAP1LC3BP1, MAP2K6, MAST4, MCFD2, MCM8,
MGMT, MICA, MICALL2, MIR1469, MIR148A, MIR216B, MIR3688-2, MIR378C, MIR4300, MIR548BA, MIR6891, MIR8074, MN1, MROH2A, MRPS16P1, MRPS22P1, MTCL1, MYCN, NAV2, NBEA, NEDD9, NEFH, NEFL, NEFM, NFE2L3,
NPVF, NRG3, NRSN1, OPRM1, OXTR, PABPC1P2, PC, PCGEM1, PCM1, PCMTD1P3, PGAM1P1, PGAM1P12, PHACTR1, PIGN, PIK3C2A, PJA2, PLEKHG1, POLR1HASP, PPIAP24, PPIAP33, PPIGP1, PRELID3BP1, PRKG2, PROX1-AS1, PSORS1C1,
PSORS1C3, PTP4A2, PTPRB, PUS7P1, PXK, REEP2, RFPL1, RNA5SP144, RNA5SP215, RNA5SP228, RNA5SP431, RNF168, RNU1-22P, RNY4P16, RORB, RPA2P2, RPL15P22, RPL19P16, RPL21P59, RPL21P67, RPL26P14, RPL26P34, RPL31P39, RPL34P3, RPL3P4,
RPL7AP38, RPL7P13, RPLP0P5, RPS14P7, RPS15P6, RPS4XP19, RPSAP37, RRM2P4, RSPO4, RUNX1-IT1, RYR3, SASH1, SCGB1D4, SCGB2A2, SDK2, SEPTIN9, SHISA9, SIGLEC22P, SILC1, SLC24A2, SLC26A7, SLC35F4, SLC37A4, SLC8A1, SLCO5A1,
SNHG32, SNN, SNORD48, SNRPD2P1, SORBS3, SPOCD1, SPOCK1, SSR1P1, ST8SIA3, STK32B, STXBP5L, TAFA2, TANK, TCERG1L, TECRL, THEMIS3P, THRAP3P1, TIAM1, TMEFF2, TNXB, TOMM20, TPO, TRIM10, TSTD3P, UBA52P1,
UBE2L5, UBE2NL, UBE2V1P1, UBE4A, UBXN7-AS1, UGT1A1, UGT1A10, UGT1A3, UGT1A4, UGT1A5, UGT1A6, UGT1A7, UGT1A8, UGT1A9, UNCX, USP26, WASF5P, WDHD1, WDR11, WDR27, WDR59, YBX1P3, ZDHHC19, ZNF385D, ZNF648
